# tricyclic triterpenoid biosynthetic process

Organism: Arabidopsis thaliana
Source: Gene Ontology annotations
Aspect: biological process
Evidence codes: IDA direct assay

The chemical reactions and pathways resulting in the formation of tricyclic triterpenoid compounds, terpenoids with 6 isoprene units and 3 carbon rings.

Genes annotated directly (2):
- THAS1 (thalianol synthase 1): acts upstream of or within, IDA PMID:15125655
- PEN1 (pentacyclic triterpene synthase 1): acts upstream of or within, IDA PMID:16774269

Identifier: GO:0010263
Synonyms: tricyclic triterpenoid anabolism; tricyclic triterpenoid biosynthesis; tricyclic triterpenoid formation; tricyclic triterpenoid synthesis
Parent terms: is a triterpenoid biosynthetic process
